Organism: Gallus gallus
Source: Gene Ontology annotations
Aspect: biological process
Evidence codes: IBA biological aspect of ancestor; IEA electronic annotation; ISS sequence or structural similarity

Genes annotated directly (5):
- WASHC1 (WASH complex subunit 1): involved in, IEA; IBA; ISS
- JMY (junction mediating and regulatory protein, p53 cofactor): involved in, IBA
- WHAMM (WAS protein homolog associated with actin, golgi membranes and microtubules): involved in, IBA
- ACTR3 (ARP3 actin related protein 3 homolog): involved in, ISS; IBA
- ACTR2: involved in, ISS; IBA

Genes annotated directly: involved in, IEA (4):
ARPC5, ARPC4, IQGAP2, ARPC3

Genes annotated directly: involved in, IEA; IBA (4):
- ARPC1A (actin related protein 2/3 complex subunit 1A)
- ARPC1B (actin related protein 2/3 complex subunit 1B)
- ARPC2 (actin related protein 2/3 complex subunit 2)
- ARPC5L (actin related protein 2/3 complex subunit 5 like)

GO term: Arp2/3 complex-mediated actin nucleation
The actin nucleation process in which actin monomers combine to form a new branch on the side of an existing actin filament; mediated by the Arp2/3 protein complex and its interaction with other proteins.
Identifier: GO:0034314
Synonyms: actin filament branch nucleation; branched actin filament nucleation
Parent terms: is a actin nucleation
